Organism: Sus scrofa
Source: Gene Ontology annotations
Aspect: biological process
Evidence codes: IEA electronic annotation

Genes annotated directly (3):
- NEDD4 (NEDD4 E3 ubiquitin protein ligase): involved in, IEA
- NR3C1 (nuclear receptor subfamily 3 group C member 1): involved in, IEA
- YWHAH (tyrosine 3-monooxygenase/tryptophan 5-monooxygenase activation protein eta): involved in, IEA

GO term: nuclear receptor-mediated glucocorticoid signaling pathway
A nuclear receptor-mediated signaling pathway initiated by a glucocorticoid binding to an intracellular receptor of the nuclear receptor protein family, and ending with regulation of a downstream cellular process, e.g. transcription.
Identifier: GO:0042921
Synonyms: intracellular glucocorticoid receptor signaling pathway
Parent terms: is a nuclear receptor-mediated corticosteroid signaling pathway
